GO term: negative regulation of tumor necrosis factor production
Species: Gallus gallus
Database: Gene Ontology annotations
Description: Any process that stops, prevents, or reduces the frequency, rate, or extent of tumor necrosis factor production.
Identifier: GO:0032720
Synonyms: down regulation of tumor necrosis factor production; down-regulation of tumor necrosis factor production; downregulation of tumor necrosis factor production; negative regulation TNF production; negative regulation TNF-alpha production; negative regulation tumor necrosis factor-alpha production
Parent terms: is a regulation of tumor necrosis factor production; is a negative regulation of tumor necrosis factor superfamily cytokine production
Regulates: negatively regulates tumor necrosis factor production
Aspect: biological process
Evidence codes: IBA biological aspect of ancestor; IEA electronic annotation; ISS sequence or structural similarity

Genes annotated directly (2):
- ARG2 (arginase 2): involved in, IBA; IEA
- CHRNA7 (cholinergic receptor nicotinic alpha 7 subunit): involved in, ISS; ISS PMID:8145738

Genes annotated directly: involved in, IEA (22):
ADIPOQ, AKAP8, C6orf106, CACTIN, CIDEA, FXR1, GAS6, GHRL, GHSR, GPNMB, IGF1, MC1R, NLRC3, POMC, PTPN22, PTPN6, RARA, SYT11, THBS1, TLR4, TNFAIP3, ZC3H12A
